face development (GO:0060324)
Rattus norvegicus, miEAA, GO Annotations indirect mature

microRNAs (2):
rno-miR-290, rno-miR-133a-5p
